Organism: Homo sapiens
Source: Human Phenotype Ontology gene annotations

Genes with this phenotype in their diseases (1):
- GSC (goosecoid homeobox): short stature-auditory canal atresia-mandibular hypoplasia-skeletal anomalies syndrome (OMIM:602471, 4/4)

Phenotype: Scapulohumeral synostosis
Bony fusion between the humerus and scapula, leading to an impairment in mobility of the affected shoulder joint.
Identifier: HP:0006595
Synonyms: Fusion of shoulder blade to long bone in upper arm; Humero-scapulo synostosis; Humeroscapular synostosis; Synostosis of shoulder joint
Parent terms: is a Abnormal scapula morphology; is a Limitation of joint mobility; is a Abnormal shoulder morphology; is a Abnormal humerus morphology; is a Synostosis involving bones of the upper limbs
